Organism: Rattus norvegicus
Source: Gene Ontology annotations
Aspect: molecular function
Evidence codes: IBA biological aspect of ancestor; IEA electronic annotation; ISO sequence orthology; ISS sequence or structural similarity

Genes annotated directly (9):
- Ccdc22 (CCC complex scaffolding subunit CCDC22): enables, IBA; IEA; ISO
- Dcun1d1: enables, IBA; IEA; ISO
- Dcun1d3: enables, ISS; IBA; ISO
- Dcun1d5: enables, ISS; IBA; ISO
- Kctd17 (potassium channel tetramerization domain containing 17): enables, IBA; IEA; ISO
- Kctd2 (potassium channel tetramerization domain containing 2): enables, IBA
- Kctd5 (potassium channel tetramerization domain containing 5): enables, IBA
- Npb (neuropeptide B): enables, IEA
- Prkn (parkin RBR E3 ubiquitin protein ligase): enables, ISS; IEA; ISO

Genes annotated directly: enables, IEA; ISO (6):
Rnf7, Dcun1d2, Kctd9, Anapc11, Klhl9, Klhl21

Genes annotated directly: enables, ISO (4):
Ddb1, Asb2, Btbd1, Klhl3

Genes annotated directly: enables, IBA; ISO (6):
- Kctd21 (potassium channel tetramerization domain containing 21)
- Klhl36 (kelch-like family member 36)
- Rbx1 (ring-box 1)
- Dcun1d4
- Skp1 (S-phase kinase-associated protein 1)
- Kctd6 (potassium channel tetramerization domain containing 6)

GO term: cullin family protein binding
Binding to a member of the cullin family, hydrophobic proteins that act as scaffolds for ubiquitin ligases (E3).
Identifier: GO:0097602
Parent terms: is a protein binding
